defense response to protozoan
Gallus gallus, Gene Ontology annotations

Reactions triggered in response to the presence of a protozoan that act to protect the cell or organism.

Identifier: GO:0042832
Synonyms: defence response to pathogenic protozoa; defence response to protozoa; defence response to protozoon; defense response to pathogenic protozoa; defense response to protozoa; defense response to protozoon
Parent terms: is a response to protozoan; is a defense response to other organism
Aspect: biological process
Evidence codes: IDA direct assay; IEA electronic annotation; NAS non-traceable author statement

Genes annotated directly (2):
- IL10 (interleukin 10): involved in, NAS in interaction with taxon 5804 PMID:15294985; IDA in interaction with taxon 5801 PMID:16996141; IDA in interaction with taxon 5804 PMID:17045659
- IRF4 (interferon regulatory factor 4): involved in, IEA
